GO term: cartilage condensation
Species: Sus scrofa
Database: Gene Ontology annotations
Description: The condensation of mesenchymal cells that have been committed to differentiate into chondrocytes.
Identifier: GO:0001502
Parent terms: is a cell aggregation; part of skeletal system morphogenesis; part of cartilage development
Aspect: biological process
Evidence codes: IBA biological aspect of ancestor; IEA electronic annotation; ISS sequence or structural similarity

Genes annotated directly (3):
- WNT7A (Wnt family member 7A): involved in, IEA
- SOX9 (SRY-box transcription factor 9): involved in, ISS
- OTOR (otoraplin): involved in, IBA
